pigment binding
Arabidopsis thaliana, Gene Ontology annotations

Binding to a pigment, a general or particular coloring matter in living organisms, e.g. melanin.

Identifier: GO:0031409
Parent terms: is a binding
Child terms with annotated genes: xanthophyll binding (1)
Aspect: molecular function
Evidence codes: IDA direct assay

Genes annotated directly (1):
- Lhca5 (photosystem I light harvesting complex protein 5): enables, IDA PMID:15563470

Further genes annotated to more specific terms (1):
- NPQ4 (Chlorophyll A-B binding family protein)
